Set: PMC10345067-11523 2023 974 MOESM1 ESM.pdf-1-FLT3 FLT3
Species: Homo sapiens
Database: Enrichr library Rummagene kinases
Study: PMC10345067
Set type: gene sets mined from supplementary tables of open-access papers
Resource: https://rummagene.com/

Genes (26):
- GSK3B (glycogen synthase kinase 3 beta)
- FUBP1 (far upstream element binding protein 1)
- GRM3 (glutamate metabotropic receptor 3)
- HRAS (HRas proto-oncogene, GTPase)
- GATA3 (GATA binding protein 3)
- IDH2 (isocitrate dehydrogenase (NADP(+)) 2)
- HDAC1 (histone deacetylase 1)
- ID3 (inhibitor of DNA binding 3)
- HSD3B2 (hydroxy-delta-5-steroid dehydrogenase, 3 beta- and steroid delta-isomerase 2)
- IDH1 (isocitrate dehydrogenase (NADP(+)) 1)
- HNF1A (HNF1 homeobox A)
- GNAS (GNAS complex locus)
- HSD3B1 (hydroxy-delta-5-steroid dehydrogenase, 3 beta- and steroid delta-isomerase 1)
- IKBKE (inhibitor of nuclear factor kappa B kinase subunit epsilon)
- GATA4 (GATA binding protein 4)
- IGF1R (insulin like growth factor 1 receptor)
- GABRA6 (gamma-aminobutyric acid type A receptor subunit alpha6)
- GNAQ (G protein subunit alpha q)
- GNA13 (G protein subunit alpha 13)
- GNA11 (G protein subunit alpha 11)
- H3-3A (H3.3 histone A)
- FOXL2 (forkhead box L2)
- GATA6 (GATA binding protein 6)
- HGF (hepatocyte growth factor)
- GID4 (GID complex subunit 4 homolog)
- H3-5 (H3.5 histone)
